increased error-free double-strand break repair
Schizosaccharomyces pombe, PomBase single-locus phenotype annotations

A cellular process phenotype observed in the vegetative growth phase of the life cycle in which the occurrence of double-strand break repair via an error-free mechanism, such as homologous recombination or break-induced replication, is increased.

Identifier: FYPO:0003662
Synonyms: increased error-free double-strand break repair during vegetative growth
Parent terms: is a abnormal double-strand break repair during vegetative growth

Genes whose perturbation gives this phenotype (1):
- mre11 (Mre11 nuclease): mre11delta (deletion, Other) PMID:10373582
